Organism: Homo sapiens
Source: MSigDB 2026.2.Hs, GO biological process

Members (9):
CD24, CTNNB1, GATA3, LHX1, LIF, OSR1, PAX2, PROM1, STAT1

Gene list: GOBP_REGULATION_OF_NEPHRON_TUBULE_EPITHELIAL_CELL_DIFFERENTIATION
regulation of nephron tubule epithelial cell differentiation
Exact source: GO:0072182
